Organism: Homo sapiens
Source: Enrichr library Rummagene signatures
Set type: gene sets mined from supplementary tables of open-access papers
Resource: https://rummagene.com/

Labelled down (690):
MAP3K14, YWHAB, RBL1, NCOR1, BHLHE40, SELL, MRTFA, VASP, CLDN1, IL6R, TP53, PLCG1, MSX1, CTSG, MMP7, EGFR, MYOD1, ADRA1A, TGFBR2, MAP3K5, JUND, ITGA2, CREM, SP1, EDN1,
HES1, MAPT, SOX17, CACNA1A, GRIN1, KCNMA1, GNAO1, PTPN6, CALM1, ACTR2, ELN, ITPR3, CSNK2A1, RAP2B, PRKCA, ACTA1, OPRM1, ARHGEF11, SOCS3, CHRM2, SNAI2, MYH10, CNTN1, ARPC1B, SLC8A1,
AKAP12, XIAP, ITGA2B, DMPK, MAPK11, KIR2DS4, FLNA, NFE2L1, GNAI2, NFATC1, GABRG2, ARRB1, ADRB3, GJB1, ITGAV, CASP3, FZD8, NANOGP1, GABRA1, VAV3, CAPZA2, IL1R1, TIMP1, HNF1A, PSMB10,
CDX1, SPHK1, HDAC5, CDC42, CD81, PRKCB, CHRM1, CAMK2G, IRF4, AXIN2, CCNE1, IFNGR2, COMMD3-BMI1, IL12RB1, CCL13, GNB1, PPP3CB, NR3C1, ROR2, PAX6, GABRB3, HDAC2, SRGAP1, DIAPH1, NANOG,
JUN, PDLIM2, CACNA1C, FHL2, HDAC1, PER1, RAP1BL, VAMP2, ATP1A1, SYNGAP1, ELK1, KIR2DL5A, RASGRF1, GABBR2, ROCK1, ITGB3, CD63, SYK, CTTN, SERPINC1, JAM3, ANP32A, NFASC, CD47, PROC,
ADRA2A, AR, GRIA4, KIR3DL1, KIR2DL1, CCNA1, ARHGEF25, LAMB3, TLR2, CHRFAM7A, TGFBR1, VCAN, TRPC3, HSPA8, STK11, KCNJ9, GLI1, PLAT, GNAZ, TBXA2R, GNA11, IRF1, ASAH1, FKBP1C, PSEN1,
F7, GSK3A, PIK3R1, IRAK2, FKBP1A, CAMK4, FGA, KIR2DS3, YWHAH, KIR2DL2, CHRNB2, PPP3CA, NET1, BIRC8, RELA, GJA1, HLA-DRB3, PARD6B, NCAM1, CAMK2B, CALM3, ACTG2, IRF8, GNA12, SERPINE1,
FOSB, CREB1, FSTL3, EFNA5, LIMK1, TAGLN, PSMD2, TIAM1, ACTR3, SMARCA4, RBPJ, TUBA1A, LMNB1, MMP3, MEF2C, PPP1CB, PAK1, TJP1, SLC2A4, GABRD, ERBB2, CFL1, KAT2B, YWHAG, MMP2,
TCF7L2, GABRB2, JAK2, CRK, ZIC2, ZEB1, CCN2, SYT7, IRS1, GNRHR, CSF2, WASL, PLG, COL5A1, LCK, CPB2, PRKACA, EFNA3, ADRB2, VWF, RPS6KA1, PDPK2P, IRAK1, TRPC6, TUBA4A,
MAPK3, EDNRA, EGR1, KLF4, FOXO1, ITGB4, RGS2, ARHGEF1, TRAF6, FLT4, NCF1, STAT5A, TCF7L1, IBSP, HBEGF, MAP3K1, GZMH, KIR3DP1, LAMB1, PPP2CA, SERPINA1, HSPB1, VLDLR, EFNB2, TRPC5,
DSTN, PPP1R1B, SPTBN1, PAX3, SLC1A2, PTPN11, MAPK1, RPS6KA2, ANP32CP, FOS, ACTN4, COL1A2, HNF1B, VCAM1, FYN, GNG2, TNNT2, CHRNA7, NCKAP1, CTNNB1, BMI1, STAT4, APEX1, VTN, STAT3,
FZD4, STMN1, RAPGEF4, TGFB1, GNAS, STX4, TUBA1C, CACNA1B, CD82, CSF2RB, GRIA2, KIR2DL5B, FGB, ESR1, FOXA2, PARD6A, TLN1, CDKN2A, RAP1B, HLA-DRB1, ACTN2, GNA13, SUZ12, SMAD1, CAPZB,
TCF3, ARHGEF2, PDGFC, TGFB3, MUC1, CALM2, PBX1, SPP1, PLD1, LEF1, HSPA5, PSMC1, MAPK14, TFAP2A, PRKCG, TNF, CAMK2D, DAB2, COL1A1, ATF3, HGF, CCR3, ARHGAP32, PPP3CC, SPI1,
DLX5, NOS3, ADD1, PPP1CC, PRKD1, APC, NCK1, CASK, GNGT1, EP300, MEF2D, SCN2A, PRKG1, FOSL1, LGALS3, CEBPA, PTPRE, NPY, GRB7, GZMB, EPO, KIR2DS5, PAK2, PRKAR2B, STAT1,
PPARG, LTF, PKIB, KIR3DL2, PFN2, ARPC2, PTK2, YWHAZ, GABRB1, PLCD1, CSNK2A3, PRKCD, FBLN1, NRP1, HRH1, DRD2, MAPK9, PKIG, REM2, ACTN3, CCNA2, CDK5, PENK, GNAQ, PRKCQ,
ARHGEF12, NEFM, IFNG, LAMA1, AXIN1, BORCS8-MEF2B, PPP1R1A, NKX2-2, AGTR1, COL4A2, AGER, NTRK2, PKN1, CEBPB, CALD1, STAT5B, CCL11, MMP13, CTBP2, FGFR2, PEA15, PSMB1, REL, GSK3B, RB1,
MITF, KIR2DL3, AKT1, MEP1B, GNB5, CDH2, GRIN2D, TP73, ABL1, FBXW11, CDK16, EFNA1, DCTN1, IL6ST, CDH5, MBP, OPRD1, GATA3, CCL8, F2R, PFN1, LIFR, VAV2, JAK1, NCOA1,
NCOA3, ECM1, NFKB1, LAMC1, MEF2A, PTCH1, RCAN1, XRCC6, PKM, PKIA, BAIAP2, PTPRF, B2M, ARPC4, ITGB2, ITGA5, EFNA4, SKI, ITGA6, MPDZ, PPP3R2, FLT1, HIF1A, CASP8, SPTAN1,
HRAS, ETS1, SNAP23, CFL2, PRKAG2, IL4, OLIG2, CD74, NCF1C, CAV1, EPHA4, LAMC2, MAP2K1, GATA6, SNAI1, RORA, FOXA1, COPS5, SRC, ITGA3, SMAD7, TGFBR3, MAP2, JUNB, ATM,
LINGO1, PDGFRB, POU5F1, A2M, PECAM1, AKAP7, PLAUR, COL2A1, NEFL, ADAM17, CAMKK1, F5, NUCLEOLIN, KIR2DL4, PPP1CA, SHC1, PRKACB, PCBP1, CREBBP, FOXC2, RPS6KB1, HDAC4, HLA-DRB5, GRIN2B, STX1A,
GRIA1, CXCR4, ELANE, DSP, HLA-DRB4, PTN, CRTC2, GNAI1, FOSL2, ITPR1, CCR5, NCF2, HHEX, WNT3A, F10, VDR, FST, PRKG2, CDK5R1, KIR3DS1, BCAR1, ALB, CSPG4, MECOM, MAPK13,
LMNA, PDPK1, PIK3CG, PRKAA1, CASP1, XRCC4, MMP1, MAGI1, GLI2, TLN2, NFATC2, TIMP2, PGR, PPARD, PARD6G, GATA1, FSHR, MAG, COL4A4, POU5F1B, GRIN2A, DNMT1, PDGFA, SMAD5, SNAP25,
SDC3, CD44, PPP3R1, CNTFR, PPP2CB, CSF2RA, FBLN2, UBB, ETV5, SRF, VAV1, ARNT, NKX2-5, ITGA1, PIK3R2, RAF1, RHOA, GRM5, DYNLRB1, KIR2DS1, SNCA, PTPRJ, THRA, KIR2DP1, MMP9,
HCK, ITGA4, ROCK2, ACTB, EFNA2, FGG, MDM2, PTPN7, NKX2-1, PXN, FGF2, PRKCI, L1CAM, CAMK2A, SMAD4, YWHAE, UCHL1, GNAI3, RACK1, CD4, RTN4, PRKCZ, SMAD2, DNM1, FGR,
ATF2, KIR2DS2, CYCS, OXTR, EZH2, PLXNA1, AKAP13, PDGFB, AFDN, PTK2B, PLA2G4A, CDKN1B, DPYSL2, GRIA3, CNP, GATA2, ICAM1, ACTN1, NGEF, ANXA1, ZFYVE9, PLAU, PPP2R5C, BAD, PRKCE,
GRB2, YWHAQ, ITGB1, MARCKS, ARHGEF7, WWTR1, PSMB8, MEF2B, MAPK8, MED15, SERPINB2, MAP3K4, RAC1, RUNX2, GATA4, CD9, SOX18, CSNK2A2, JUP, BMPR1A, TXN, TNC, LAMA3, IFNGR1, WAS,
FN1, ACTG1, TRIO, NGFR, FGFR1, CSF1R, SMAD3, KIR3DL3, DVL2, PPARA, ADD2, NEUROD1, VIM, ACAN, CDH1, GABBR1, TUBB, NANOGP8, WASF1, ETV2, RPS6KA5, REST, NCAN, TPM1, OTX2,
NCF1B, F2, TCF4, VEGFA, EGR2, SERPINA5, PTPN1, RCOR1, EPAS1, EZR, CTBP1, KDR, VCL, MYH9, ARHGEF3

Gene set: PMC4149353-pone.0102909.s007.xlsx-Cortex DLB DOWN-Unnamed 1
Study: PMC4149353
